Organism: Homo sapiens
Source: Harmonizome
Disease- or phenotype-causing gene mutations for heritable human diseases or phenotypes curated from biomedical publications

chromosome 19p13.13 deletion syndrome: DEL19P13.13
microcoria, congenital: MCOR
lymphoproliferative syndrome 2: CD27
synpolydactyly, 3/3'4, associated with metacarpal and metatarsal synostoses: FBLN1
muscular dystrophy, limb-girdle, type 2f: SGCD
chromosome 19q13.11 deletion syndrome: DEL19Q13.11
nijmegen breakage syndrome-like disorder: RAD50
developmental dysplasia of the hip 2: DDH2
chromosome 3q29 microduplication syndrome: DUP3Q29
chromosome 16p11.2 deletion syndrome, 593kb: DEL16P11.2
46xy sex reversal 1: SRY
{inflammatory bowel disease 21}: IBD21
chromosome 1q21.1 deletion syndrome: DEL1Q21
  OMIM mapping confirmed by DO. [LS]. (Human Disease Ontology, DOID_14699)
autoimmune lymphoproliferative syndrome, type v: CTLA4
dentatorubro-pallidoluysian atrophy: ATN1
corneal dystrophy, avellino type: TGFBI
microphthalmia with coloboma 2: MCOPCB2
[novelty seeking personality]: DRD4
{asthma, protection against}: MUC7
autoimmune lymphoproliferative syndrome type iv: NRAS
  RAS-associated autoimmune leukoproliferative disease (RALD) is a rare genetic disorder characterized by monocytosis, autoimmune cytopenias, lymphoproliferation, hepatosplenomegaly, and hypergammaglobulinemia. (Orphanet Rare Disease Ontology, Orphanet_268114)
glomerulosclerosis, focal segmental, 5: INF2
vitreoretinopathy, neovascular inflammatory: CAPN5
fish-eye disease: LCAT
  Fish eye disease (FED) is a form of genetic LCAT (lecithin-cholesterol acyltransferase) deficiency (see this term) characterized clinically by corneal opacifications, and biochemically by significantly reduced HDL cholesterol and partial LCAT enzyme deficiency. (Orphanet Rare Disease Ontology, Orphanet_79292)
46xx sex reversal 1: SRY
spastic paraplegia, optic atrophy, and neuropathy: SPOAN
pseudohypoaldosteronism, type iia: PHA2A
?muscular dystrophy-dystroglycanopathy (limb-girdle), type c, 12: POMK
{prostate cancer, hereditary, 9}: HOXB13
chromosome 17q23.1-q23.2 duplication syndrome: DUP17Q23.1Q23.2
{inflammatory bowel disease 17, protection against}: IL23R

Collection: OMIM Gene-Disease Associations
